Organism: Homo sapiens
Source: miEAA, NPInter precursor

microRNAs (2):
hsa-mir-181d, hsa-mir-320a

microRNA set: BORA
